Cell type: Myoblast, Undefined
Species: Homo sapiens
Database: CellMarker 2.0
Cell Ontology: CL:0000056
Papers: Transcriptional landscape of myogenesis from human pluripotent stem cells reveals a key role of TWIST1 in maintenance of skeletal muscle progenitors. eLife 2020 (PMID 32011235)
Tissue: Undefined
Condition: normal

Marker genes (8):
- FOXO4 (forkhead box O4): experiment (PMID 32011235)
- MEF2C (myocyte enhancer factor 2C): experiment (PMID 32011235)
- MSTN (myostatin): experiment (PMID 32011235)
- MYF6 (myogenic factor 6): experiment (PMID 32011235)
- MYOD1 (myogenic differentiation 1): experiment (PMID 32011235)
- MYOG (myogenin): experiment (PMID 32011235)
- PITX3 (paired like homeodomain 3): experiment (PMID 32011235)
- SIX4 (SIX homeobox 4): experiment (PMID 32011235)
